# pyruvate carboxylase activity

Organism: Canis lupus familiaris
Source: Gene Ontology annotations
Aspect: molecular function
Evidence codes: IBA biological aspect of ancestor; IEA electronic annotation

Catalysis of the reaction: ATP + bicarbonate + pyruvate = ADP + 2 H+ + oxaloacetate + phosphate.

Genes annotated directly (1):
- PC (pyruvate carboxylase): enables, IEA; IBA

Identifier: GO:0004736
Parent terms: is a ligase activity, forming carbon-carbon bonds
